Therapeutic Target Database, successful target

Drugs by highest clinical status
Approved: Trifarotene (agonist); Tazarotene (binder); Palovarotene (agonist); Tretinoin (agonist); Alitretinoin (modulator)
Patented: PMID27336223-Compound-13 (agonist); PMID27336223-Compound-12 (agonist); PMID27336223-Compound-14 (agonist); PMID27336223-Compound-11 (agonist); PMID27336223-Compound-15 (agonist); PMID27336223-Compound-9 (agonist)
Investigative: Dodecyl-Alpha-D-Maltoside (inhibitor); MM 11253 (antagonist); AHPN (agonist); SR11254 (inhibitor); BMS270394 (agonist); CD564 (inhibitor); BMS184394 (inhibitor); CD2665 (antagonist); CD666 (agonist); AGN193109 (antagonist)

Function: Receptor for retinoic acid. Retinoic acid receptors bind as heterodimers to their target response elements in response to their ligands, all-trans or 9-cis retinoic acid, and regulate gene expression in various biological processes. The RAR/RXR heterodimers bind to the retinoic acid response elements (RARE) composed of tandem 5'-AGGTCA-3' sites known as DR1-DR5. In the absence of ligand, acts mainly as an activator of gene expression due to weak binding to corepressors. Required for limb bud development. In concert with RARA or RARB, required for skeletal growth, matrix homeostasis and growth plate function (By similarity).
Class: Nuclear hormone receptor
Synonyms: RAR-gamma; Nuclear receptor subfamily 1 group B member 3; NR1B3
Gene: RARG
Target: Retinoic acid receptor gamma (RARG)
